auditory system disease
Homo sapiens, Harmonizome dataset GWASdb SNP-Disease Associations

Link: http://jjwanglab.org/gwasdb/gwasdb2/gwasdb2/go_trait/DOID:2742
Set type: disease
Association: gene-disease associations by manual GWAS curation
Measurement: genetic association by data aggregation from genome-wide association and other genetic association studies

Genes (158):
DMD, MIR99AHG, PTPRO, SLC24A4, GALNT17, HIP1, CDH12, FAT3, PRKCB, PAK1, PKNOX2, ETV1, PTPRD, NALF1, TRPC4, IQGAP2, PDE9A, DTD1, CMIP, PTPRK, EPAS1, PRCP, YAP1, KLHL25, MMP8,
RBFOX1, MGAT5B, SLCO6A1, SLC7A1, VPS13C, FMN1, PTPRG, RIMBP2, QRFPR, COMMD10, SIPA1L3, DIAPH3, LOC284379, TACC2, LUZP2, FGF14, SALL3, MATCAP2, PCDH15, ANGPT4, CLSTN2, ALPK2, PIBF1, KRT82, MFSD1,
UBE2Q2P1, PRKN, LOC100129620, TNFSF12, GABRG3, ROR1, KIF26B, LRRN1, CSMD1, MSRA, PLCE1, TRMT11, WDR33, ZNF496, TFDP2, GPHN, LOC100287944, ZNF146, FLJ45872, PEX14, TMEM135, PTPRT, CD209, EFNA5, APBB2,
LMO7, CDKAL1, GPR155, FGD4, ASXL2, ROBO2, PAK5, FOXP1, RALGAPA2, DPYSL3, LINC00486, C1orf87, STIM2, FRMD4A, TP63, LOC100507462, CREB5, REN, ABCD1, TENM1, KISS1, CELSR1, TMEM260, TSPAN9, MYOM2,
CHN2, AIRE, COL23A1, CADPS, LGMN, PTPRN2, PDZD8, STK3, DAB1, TTLL11, PRMT3, EGFEM1P, TNIK, AFDN, TRIM23, NUB1, TGFB2, TBXT, CHL1, GTPBP8, KCNK9, ACSS1, KIN, GRID2, ASTN2,
LPP, LASP1, BCAP31, DPP10, TTC27, NKAIN2, NAA16, BMPER, CABS1, PALLD, COL4A2, BICC1, ANK2, CFAP43, AMPH, NSRP1, HLX, NDUFA10, LIPC, CARD6, GRAMD1B, PIK3R3, MAST2, DDIAS, SLC44A4,
RELN, ZNF383, ZNF527, KIF7, TPPP, ZNF585A, CDYL2, TICRR
